Organism: Danio rerio
Source: Gene Ontology annotations
Aspect: biological process
Evidence codes: IEA electronic annotation

Genes annotated directly (3):
- qdprb.3 (quinoid dihydropteridine reductase b, tandem duplicate 3): involved in, IEA
- gch1 (GTP cyclohydrolase 1): involved in, IEA
- qdprb.2 (quinoid dihydropteridine reductase b, tandem duplicate 2): involved in, IEA

Further genes annotated to more specific terms (10):
mthfd1l, mthfd2l, aldh1l2, mtrr, mthfr, zgc:153031, mthfs, spra, mthfd1a, fpgs

GO term: pteridine-containing compound metabolic process
The chemical reactions and pathways involving any compound containing pteridine (pyrazino(2,3-dipyrimidine)), e.g. pteroic acid, xanthopterin and folic acid.
Identifier: GO:0042558
Synonyms: pteridine and derivative metabolic process; pteridine and derivative metabolism; pteridine-containing compound metabolism
Parent terms: is a metabolic process
Child terms with annotated genes: folic acid-containing compound metabolic process (10); pteridine-containing compound biosynthetic process (9); pteridine-containing compound catabolic process (1); tetrahydrobiopterin metabolic process (2)
